Organism: Drosophila melanogaster
Source: FlyBase gene groups

Members (16):
- rept (reptin)
- E(Pc) (Enhancer of Polycomb)
- pont (pontin)
- dom (domino)
- Bap55 (Brahma associated protein 55kD)
- Brd8 (Bromodomain containing 8)
- Eaf6 (Esa1-associated factor 6)
- Tip60 (Tat interactive protein 60kDa)
- Ing3 (Inhibitor of growth family, member 3)
- MRG15 (MORF-related gene 15)
- DMAP1 (DNA methyltransferase 1 associated protein 1)
- YL-1 (YL-1)
- MrgBP (MRG/MORF4L binding protein)
- Gas41 (Gas41)
- Nipped-A (Nipped-A)
- Act87E (Actin 87E)

Gene group: Tip60 complex (TIP60)
Identifier: FBgg0000287
Parent terms: subgroup of Chromatin remodeling complexes (atp-dependent) (REMOD-C); subgroup of Chromatin modifying complexes (CHR-MOD-C)
